Organism: Homo sapiens
Source: Enrichr library Rummagene signatures
Set type: gene sets mined from supplementary tables of open-access papers
Resource: https://rummagene.com/

Labelled up (616):
ZWILCH, PRC1, FRAS1, UBE2E3, APOBEC3F, KCNJ12, IFIT2, CKMT1A, RNF144B, ESCO2, SLC25A18, MCM5, SPARCL1, E2F7, PPP1R14B, RFPL4A, CAB39L, ARHGAP11A, ENDOD1, MYH7B, H4C13, KRT75, OSR2, AZGP1, BMP6,
MAF, ADAMTS1, APOBEC3H, H2AC21, ADGRL3, CTSL, CAP2, OAF, SERPINI1, CPA6, H1-4, H4C3, CKS2, UBE2T, PLEKHH1, DBF4, ZNF354C, ATP10B, TNS3, CCDC85A, MFSD2A, BIRC3, PTTG2, NAV2, SRPX2,
CDC25C, FLRT2, SOD3, NOSTRIN, SFXN5, CCND2, NUSAP1, LMO4, DENND1B, PCLO, DSC1, AURKA, CD274, CTTNBP2, MATN2, UBE2C, MCM10, GPC6, FAM13A, NRG3, CYREN, FAT1, H2BC13, CDCA5, MAGEA9,
STING1, ZNF729, BST2, DTL, CD177, ACR, NTRK2, PRR11, ACSL5, CLMN, GAL, UGT2B28, RIPOR2, TRPM3, RMI2, NUTM2E, IGF2R, FHOD3, PRIM2, COLQ, VAV3, ORC1, ESPL1, UGT2B15, ARL4A,
SYT2, GNAI1, LUZP2, CXCR4, LIPH, LHX9, DNAH8, CCNA2, BRCA1, RND3, RAI2, SEC31B, QSOX1, CSMD1, CCDC170, H2AC8, ZDHHC14, H2AX, AKR1C1, SAMD5, PRIM1, ARID5B, RCCD1, TIAM1, CDKN2B,
NANOGP8, CDH18, MAP2, GINS2, EXPH5, CIT, MCM4, NANOG, GRIA3, MEST, ATP8A1, RNASEH2B, NT5DC3, NDC80, CENPF, PITPNM3, THBS1, SUSD2, BUB1B, DYNC2I2, NFIB, STON2, TRIP13, SPDL1, DRC10,
CALD1, PPARG, DSEL, MBNL2, PYROXD2, RAMP1, TOP2A, NR2F1, SGO1, HOXD13, KRTAP5-10, GASK1B, KIF5C, CMAS, CDCA4, CDC20, SNAP91, RFPL4AL1, PLA2G4E, FAM81A, PCDHB13, PDE10A, CAPN5, LRRC8C, CELF5,
APOBEC3G, H4C12, CENPK, MCM7, FXYD6, RHOU, KIF18B, DNASE2B, DEPDC1, KNG1, USP43, ASZ1, DAPK1, CDC45, NXT1, DTX4, IYD, AKR1C4, KIFC1, KLHL1, GNAO1, PCDHGA5, ZSCAN4, RAB3B, TACC3,
PRSS1, SLC30A4, NMU, FZD4, SLC6A19, SHC3, FA2H, EHF, NUDT1, TIMP3, ACER3, APOBEC3B, BRDT, S100A10, NUTM2B, EFHC2, GAS2L3, EFNA2, UTS2, CFAP43, CENPM, COLEC12, SLITRK3, H4C5, CADPS2,
CARTPT, JDP2, CDKN3, KNL1, MAGEA10, AKR1C2, ECT2, LTN1, ZC3H12A, PHLDA1, KCNMA1, KIF14, PTTG1, LINGO1, CERCAM, TROAP, LMNB1, RGS2, LCP1, LAMP3, TTK, DIAPH3, PLK1, RNASE1, CA8,
SNPH, SYT13, KLF8, HLX, JAK2, GPSM2, PCDHGB2, H2AC20, ARHGAP29, MTARC1, AGMAT, H3C13, RUMY1, CDCA8, PREX2, TOX3, LBR, CTSV, H4C9, AKR1C3, ID1, GPR158, MAGEA6, MTFR2, ZNF880,
TPX2, SNTB1, CDK1, VGLL4, ATP1B1, UNC5B, CDC25B, PDLIM5, CENPP, RAD51AP1, DLGAP5, FOS, NRXN1, CKS1B, GINS3, CKMT1B, FXYD6P3, S1PR3, ASPH, FEN1, CENPU, RDX, LMO2, PAX1, H2AC4,
SDK2, SMC4, PRSS3, IFI44, TMEM140, UGT2B10, TRIM47, DEPDC1B, KIF23, DOK1, SYDE2, DEPTOR, H4C6, ARHGAP6, RACGAP1, PCSK5, RUMY4, ZNF107, ABCC6, RFPL1, CDCA3, UGT2B11, SOX8, CAMK2N1, HS6ST2,
UAP1, RLN2, FAM135A, GTSE1, DAB1, RFC3, ZNF99, CARMIL2, ASF1B, NEURL1B, TNFAIP2, MELK, MYCBP2, CEP55, STMN1, WDR76, LOXL3, TBC1D31, NEIL3, CENPE, BIRC5, ADAM12, CC2D2B, PAPPA, CENPA,
H4C4, TENM2, SPAG5, VIPR2, SCUBE2, RUMY3, H4C1, CYP4B1, HK2, DNASE1L3, SGPP2, EIF1B, MID1, PIK3IP1, TMC5, UBE2QL1, PRSS3P2, IL27RA, UBE2S, P2RX2, HASPIN, SCNN1G, KIF2C, ZFHX2, MANEA,
EPHA6, RDH12, RAB27B, HERC3, NEK2, SI, CNTNAP2, KIF11, RFPL2, TFF1, H4C14, PTGFR, BUB1, NT5DC2, GINS4, STIL, SLPI, RET, ADAMTS5, ZNF367, CD36, PCDH15, H4C15, TK1, TICRR,
ADORA1, AURKB, TMPO, MAGEA8, RNASEH2A, DENND5A, TTR, GAB3, DOCK10, PIMREG, MAGEA3, TMEM144, UGT2B7, SLC44A3, SPON2, JAG1, GCLC, BCL2L12, TNIK, HMGB2, EDA, TCTN2, SHC4, ZNF208, ACD,
GCNT2, VPS13A, CKAP2L, KIF15, MAPK10, RLN1, ZWINT, PCLAF, ACSM3, KIF20A, RRM2, EFNB2, DHRS2, NUF2, DACH1, FIGN, NAGS, COL17A1, NCAPG, TEX9, BLM, TMEM74B, SHCBP1, NUTM2G, FOXF2,
HAUS4, FKBP1C, FKBP1A, CP, PLEKHH2, CDKN2A, PLK4, DDR2, UGT2B4, HJURP, KIF4B, ID2, CDC6, HSPB8, SCNN1B, TNFRSF12A, ERCC6L, IFIT1B, SEMA6D, PGR, HPSE, MYBL1, ASPM, BCHE, PCDHB14,
CCNB2, CIP2A, WNT10A, EPHB1, LCN2, CENPI, HOXB5, ATP11A, FOXM1, PDE7B, NCAPH, MNS1, STAB2, H3C14, H4C16, MAGEA11, SLC9A7, MYLK, H1-10, SEMA3C, AGBL3, SLC5A1, RUMY2, CDK17, PRSS2,
PCDHB8, IFIT1, PCDHGA4, SPDYE4, CYRIA, KRTAP5-7, MAN1A1, APCDD1, RANBP2, UNC80, ARMCX4, ARG2, GINS1, SRGAP3, PCDHGB8P, EXO1, UGT2B17, FGFRL1, KALRN, NUTM2A, HMMR, AGR2, PTCH1, MAD2L1, SOX7,
PBK, MND1, PKIA, NCAM1, RTKN2, ZIC2, E2F8, THBD, TCP11L1, PLD1, IL1R1, H2AC7, NEDD9, PRR15L, ANLN, LFNG, ID3, THSD4, CENPH, TMEM37, DNAAF11, FANCI, TNFRSF21, H4C11, GRHL1,
MAGEA4, TRAK2, SFRP1, NLRP4, NUTM2F, CYP39A1, CAMKK1, RASL11B, RFPL3, RAPGEF4, GPR137C, CDCA7, AHNAK, UHRF1, MAGEA9B, FOSL2, SGO2, ST6GALNAC4, MB21D2, IQGAP3, H1-5, DDIAS, IGFBP5, KIF24, TYRP1,
ATAD5, SLC22A23, MYBL2, KIF20B, NUDT4, B3GNT6, APOBEC3D, TNFSF15, MKI67, ST8SIA1, NUTM2D, PTTG3P, CLDN11, SLC4A4, H3C15, RPGRIP1, BCAS1, FANCD2, ZNF91, UTRN, BASP1, H4C8, FOLR1, MYO7A, SKA3,
CLSPN, INPP4B, KCNJ18, WNT5A, H4C2, SACK1D, DNAH5, WNK3, KIF4A, KRTAP5-2, NANOGP1, BARX2, IGF1R, RNF43, CCNB1, CNTN3

Gene set: PMC5109294-celldisc201641-s6.xls-Up 1 5 And Down 0 67 P 0 05-Unnamed 9
Study: PMC5109294
